Organism: Homo sapiens
Source: DSigDB
Evidence: Therapeutic Target Database

Inhibitor (4):
- GABRA2 (gamma-aminobutyric acid type A receptor subunit alpha2)
- GABRA5 (gamma-aminobutyric acid type A receptor subunit alpha5)
- GABRA3 (gamma-aminobutyric acid type A receptor subunit alpha3)
- GABRG2 (gamma-aminobutyric acid type A receptor subunit gamma2)

Compound: beta-Cct
